# positive regulation of epithelial cell proliferation (GO:0050679)

Organism: Mus musculus
Source: miEAA, GO Annotations indirect mature

microRNAs (195):
mmu-miR-206-3p, mmu-miR-741-3p, mmu-miR-466c-3p, mmu-miR-1962, mmu-miR-17-5p, mmu-miR-324-3p, mmu-miR-466h-5p, mmu-miR-466n-5p, mmu-miR-20b-5p, mmu-miR-204-5p, mmu-miR-340-5p, mmu-miR-26a-5p, mmu-miR-10b-5p, mmu-miR-182-5p, mmu-miR-29b-3p, mmu-miR-3064-5p, mmu-miR-181b-5p, mmu-miR-451a, mmu-miR-146a-5p, mmu-miR-5110, mmu-miR-106a-5p, mmu-miR-433-3p, mmu-miR-410-3p, mmu-miR-31-5p, mmu-miR-466n-3p,
mmu-miR-669o-3p, mmu-miR-503-5p, mmu-miR-223-3p, mmu-miR-126a-3p, mmu-miR-495-3p, mmu-miR-9-5p, mmu-miR-758-3p, mmu-miR-290a-5p, mmu-miR-291a-3p, mmu-miR-1943-5p, mmu-miR-10a-5p, mmu-miR-760-3p, mmu-miR-34c-5p, mmu-miR-712-5p, mmu-miR-1a-3p, mmu-miR-326-3p, mmu-miR-302a-3p, mmu-miR-18a-5p, mmu-miR-98-5p, mmu-miR-1981-5p, mmu-miR-190a-5p, mmu-miR-709, mmu-miR-450b-3p, mmu-miR-125b-5p, mmu-miR-466o-3p,
mmu-miR-466e-5p, mmu-miR-335-3p, mmu-miR-29a-3p, mmu-miR-3100-5p, mmu-miR-3090-5p, mmu-miR-129-1-3p, mmu-miR-381-3p, mmu-miR-376c-3p, mmu-miR-34a-5p, mmu-miR-7b-5p, mmu-miR-124-5p, mmu-miR-17-3p, mmu-miR-126a-5p, mmu-miR-200a-3p, mmu-miR-466i-3p, mmu-miR-130b-3p, mmu-miR-3062-5p, mmu-miR-141-3p, mmu-miR-1b-5p, mmu-miR-375-3p, mmu-miR-139-5p, mmu-miR-27a-3p, mmu-miR-292a-5p, mmu-miR-29b-2-5p, mmu-miR-467g,
mmu-miR-133a-5p, mmu-miR-1897-5p, mmu-miR-3110-5p, mmu-miR-23a-3p, mmu-miR-3473a, mmu-miR-499-5p, mmu-miR-504-5p, mmu-miR-3088-3p, mmu-miR-5101, mmu-miR-1955-5p, mmu-miR-3473c, mmu-miR-105, mmu-miR-5113, mmu-miR-3072-3p, mmu-miR-93-5p, mmu-miR-466p-3p, mmu-miR-3082-3p, mmu-miR-539-3p, mmu-miR-211-5p, mmu-miR-669m-5p, mmu-miR-329-3p, mmu-miR-669a-3p, mmu-miR-128-3p, mmu-miR-494-3p, mmu-miR-202-3p,
mmu-miR-15a-5p, mmu-miR-467f, mmu-miR-669a-3-3p, mmu-miR-1192, mmu-miR-410-5p, mmu-miR-185-5p, mmu-miR-142a-3p, mmu-miR-669b-5p, mmu-miR-344d-3p, mmu-miR-297a-5p, mmu-miR-1896, mmu-let-7b-5p, mmu-miR-380-3p, mmu-miR-344e-3p, mmu-miR-3572-3p, mmu-miR-493-3p, mmu-miR-882, mmu-miR-122-5p, mmu-miR-466k, mmu-miR-5125, mmu-miR-1971, mmu-miR-181a-5p, mmu-miR-146b-5p, mmu-miR-466j, mmu-miR-200c-3p,
mmu-miR-146a-3p, mmu-miR-124-3p, mmu-miR-362-5p, mmu-miR-136-5p, mmu-miR-540-3p, mmu-miR-497a-5p, mmu-miR-1892, mmu-miR-703, mmu-miR-24-3p, mmu-miR-30e-5p, mmu-miR-3065-5p, mmu-miR-16-5p, mmu-miR-362-3p, mmu-miR-425-5p, mmu-miR-338-3p, mmu-miR-466l-5p, mmu-miR-466m-3p, mmu-miR-155-5p, mmu-miR-343, mmu-miR-129-2-3p, mmu-miR-466m-5p, mmu-miR-295-3p, mmu-miR-449a-5p, mmu-miR-466b-3p, mmu-miR-3090-3p,
mmu-miR-346-3p, mmu-miR-150-5p, mmu-miR-129-5p, mmu-miR-466d-5p, mmu-miR-339-5p, mmu-miR-208b-3p, mmu-miR-491-5p, mmu-miR-2861, mmu-miR-34b-5p, mmu-miR-324-5p, mmu-let-7c-5p, mmu-miR-466a-5p, mmu-miR-195a-5p, mmu-miR-541-5p, mmu-miR-30a-5p, mmu-miR-202-5p, mmu-miR-5127, mmu-miR-216a-5p, mmu-miR-208a-3p, mmu-miR-692, mmu-miR-3085-3p, mmu-miR-3470a, mmu-miR-3076-5p, mmu-miR-1912-3p, mmu-miR-302b-3p,
mmu-miR-344g-3p, mmu-miR-466p-5p, mmu-miR-145a-5p, mmu-miR-20a-5p, mmu-miR-210-3p, mmu-miR-294-3p, mmu-miR-133a-3p, mmu-miR-1187, mmu-miR-106b-5p, mmu-miR-485-5p, mmu-miR-669m-3p, mmu-miR-302d-3p, mmu-miR-30c-5p, mmu-let-7i-5p, mmu-miR-879-5p, mmu-miR-466i-5p, mmu-miR-34a-3p, mmu-miR-125b-1-3p, mmu-miR-466f-3p, mmu-miR-455-3p
